GO term: positive regulation of cellular response to heat
Species: Arabidopsis thaliana
Database: Gene Ontology annotations
Description: Any process that activates or increases the frequency, rate or extent of cellular response to heat.
Identifier: GO:1900036
Synonyms: activation of cellular response to heat stress; positive regulation of cellular response to heat stress; up regulation of cellular response to heat stress; up-regulation of cellular response to heat stress; upregulation of cellular response to heat stress
Parent terms: is a positive regulation of cellular process; is a positive regulation of response to stimulus; is a regulation of cellular response to heat
Regulates: positively regulates cellular response to heat
Aspect: biological process
Evidence codes: IEA electronic annotation; IGI genetic interaction; IMP mutant phenotype

Genes annotated directly (6):
- ERF53 (Integrase-type DNA-binding superfamily protein): involved in, IMP PMID:23625358
- EMB1135 (RING/FYVE/PHD zinc finger superfamily protein): involved in, IMP PMID:27680998
- BRM (transcription regulatory protein SNF2): involved in, IMP PMID:27680998
- CHR11 (chromatin-remodeling protein 11): involved in, IMP PMID:27680998; IEA
- AT5G66080 (Protein phosphatase 2C family protein): acts upstream of or within, IGI with PLDALPHA2 PMID:32654320; IMP PMID:32654320
- CHR17 (chromatin remodeling factor17): involved in, IMP PMID:27680998; IEA
